Organism: Homo sapiens
Source: DisGeNET, curated associations
Class: Disease or Syndrome

Associated genes (21):
- FMR1 (fragile X messenger ribonucleoprotein 1): score 0.40; CTD; 1 papers
- NR5A1 (nuclear receptor subfamily 5 group A member 1): score 0.40; CTD; 1 papers
- GDF9 (growth differentiation factor 9): score 0.40; GENOMICS_ENGLAND; 1 papers
- BMP15 (bone morphogenetic protein 15): score 0.40; GENOMICS_ENGLAND; 1 papers
- POF1B (POF1B actin binding protein): score 0.40; GENOMICS_ENGLAND; 1 papers
- NOBOX (NOBOX oogenesis homeobox): score 0.40; GENOMICS_ENGLAND; 1 papers
- STAG3 (STAG3 cohesin complex component): score 0.35; GENOMICS_ENGLAND; 1 papers
- MCM8 (minichromosome maintenance 8 homologous recombination repair factor): score 0.34; GENOMICS_ENGLAND; 1 papers
- NANOS3 (nanos C2HC-type zinc finger 3): score 0.34; GENOMICS_ENGLAND; 1 papers
- FIGLA (folliculogenesis specific bHLH transcription factor): score 0.34; GENOMICS_ENGLAND; 1 papers
- PSMC3IP (PSMC3 interacting protein): score 0.33; GENOMICS_ENGLAND; 1 papers
- POU5F1 (POU class 5 homeobox 1): score 0.32; GENOMICS_ENGLAND; 1 papers
- EIF4ENIF1 (eukaryotic translation initiation factor 4E nuclear import factor 1): score 0.32; GENOMICS_ENGLAND; 1 papers
- HFM1 (helicase for meiosis 1): score 0.32; GENOMICS_ENGLAND; 1 papers
- SOHLH1 (spermatogenesis and oogenesis specific basic helix-loop-helix 1): score 0.32; GENOMICS_ENGLAND; 1 papers
- CYP2C19 (cytochrome P450 family 2 subfamily C member 19): score 0.31; CTD; 1 papers
- WT1 (WT1 transcription factor): score 0.31; CTD; 1 papers
- XPNPEP2 (X-prolyl aminopeptidase 2): score 0.31; CTD; 1 papers
- NOG (noggin): score 0.31; GENOMICS_ENGLAND; 1 papers
- SOHLH2 (spermatogenesis and oogenesis specific basic helix-loop-helix 2): score 0.31; GENOMICS_ENGLAND; 1 papers
- NFE2L2 (NFE2 like bZIP transcription factor 2): score 0.30; CTD; 1 papers

Disease: Ovarian Failure, Premature
UMLS: C0085215
